TRAPPII protein complex
Homo sapiens, Gene Ontology annotations

A complex that mediates intra-Golgi traffic, Golgi exit, endosome-to-Golgi traffic, and the trafficking of autophagy proteins from Golgi to the phagophore assembly site. Binds to a component of the COPI coat. In yeast it includes the following subunits: Bet3 (as homodimer), Bet5, Tca17, Trs20, Trs23, Trs31, Trs33, Trs65, Trs120, Trs130. The whole complex is thought to dimerize with itself.

Identifier: GO:1990071
Parent terms: is a TRAPP complex; part of endosome; part of Golgi apparatus
Aspect: cellular component
Evidence codes: IBA biological aspect of ancestor; IEA electronic annotation; IMP mutant phenotype; NAS non-traceable author statement

Genes annotated directly (12):
- TRAPPC1 (trafficking protein particle complex subunit 1): part of, NAS PMID:27066478; IBA
- TRAPPC10 (trafficking protein particle complex subunit 10): part of, NAS PMID:27066478; IEA; IBA
- TRAPPC13 (trafficking protein particle complex subunit 13): part of, NAS PMID:27066478
- TRAPPC14 (trafficking protein particle complex subunit 14): part of, IMP PMID:31467083; IBA
- TRAPPC2 (trafficking protein particle complex subunit 2): part of, NAS PMID:27066478; IBA
- TRAPPC2B (trafficking protein particle complex subunit 2B): part of, NAS PMID:27066478; IBA
- TRAPPC2L (trafficking protein particle complex subunit 2L): part of, NAS PMID:27066478; IBA
- TRAPPC3 (trafficking protein particle complex subunit 3): part of, NAS PMID:27066478
- TRAPPC4 (trafficking protein particle complex subunit 4): part of, NAS PMID:27066478
- TRAPPC5 (trafficking protein particle complex subunit 5): part of, NAS PMID:27066478; IBA
- TRAPPC6B (trafficking protein particle complex subunit 6B): part of, NAS PMID:27066478
- TRAPPC9 (trafficking protein particle complex subunit 9): part of, NAS PMID:27066478; IBA
